Gene set: Adenoma
Species: Homo sapiens
Database: Harmonizome dataset ClinVar Gene-Phenotype Associations 2025
Description: A neoplasm arising from the epithelium. It may be encapsulated or non-encapsulated but non-invasive. The neoplastic epithelial cells may or may not display cellular atypia or dysplasia. In the gastrointestinal tract, when dysplasia becomes severe it is sometimes called carcinoma in situ. Representative examples are pituitary gland adenoma, follicular adenoma of the thyroid gland, and adenomas (or adenomatous polyps) of the gastrointestinal tract.. A neoplasm arising from the epithelium. It may be encapsulated or non-encapsulated but non-invasive. The neoplastic epithelial cells may or may not display cellular atypia or dysplasia. In the gastrointestinal tract, when dysplasia becomes severe it is sometimes called carcinoma in situ. Representative examples are pituitary gland adenoma, follicular adenoma of the thyroid gland, and adenomas (or adenomatous polyps) of the gastrointestinal tract. (Experimental Factor Ontology, EFO_0000232)
Set type: phenotype
Association: gene-phenotype associations by crowd-sourced curation
Measurement: genetic association by literature curation

Genes (1):
- CYP21A2 (cytochrome P450 family 21 subfamily A member 2)
